Organism: Homo sapiens
Source: Probes & Drugs

Targets (12):
- F11 (coagulation factor XI): inhibitor; biochemical pActivity 9.0
- CYP2D6 (cytochrome P450 family 2 subfamily D member 6 (gene/pseudogene)): biochemical pActivity 4.72
- CYP2C8 (cytochrome P450 family 2 subfamily C member 8): biochemical pActivity 5.44
- CYP1A1 (cytochrome P450 family 1 subfamily A member 1): biochemical pActivity 4.89
- F10 (coagulation factor X): biochemical pActivity 5.14
- F2 (coagulation factor II, thrombin): biochemical pActivity 5.2
- PRSS3 (serine protease 3): biochemical pActivity 5.39
- PRSS2 (serine protease 2): biochemical pActivity 5.39
- PRSS1 (serine protease 1): biochemical pActivity 5.39
- KLKB1 (kallikrein B1): biochemical pActivity 8.17
- CYP3A4 (cytochrome P450 family 3 subfamily A member 4): biochemical pActivity 4.77
- CYP2C9 (cytochrome P450 family 2 subfamily C member 9): biochemical pActivity 4.77

Compound: asundexian
